Organism: Mus musculus
Source: Enrichr library Allen Brain Atlas
Set type: genes expressed above or below the brain average in a brain structure
Resource: http://www.brain-map.org/

Up-regulated or higher (301):
Asb4, Oprd1, Vmo1, Crabp1, Xpc, Slc17a2, Msx2, Pkp3, Rxfp3, Cct6b, Vsig8, Rilp, Klhl25, Ascl1, Ucn3, Avp, Tnrc6a, Tmed4, Nts, C1ORF174, Nrsn2, Maged2, Alg2, Avil, Ldoc1,
Tlr6, Magel2, Cdc42ep2, Qpct, Cd8b1, Tiprl, E2f2, Lair1, Muc13, Mogat2, Gpr35, SLC22A24, Pnoc, Spon2, Baiap3, Vps11, Bmper, Gadd45b, Tigd2, Fpr2, Dnase2a, D2hgdh, Ngfr, Arl6, Gpc3,
Pak3, Clcf1, Insl5, Tyrp1, Gabrq, Ifit1bl2, Retreg1, Cdk20, Arhgap36, Aqp2, N4bp1, Fezf1, Cdk18, Luc7l, Rnf138, Gpx3, Rfx4, Cpa1, Jag1, Rbmx2, Ap4m1, Angel2, Fam53a, Mef2a, Tifa,
Ecel1, Aamp, Gpld1, Ergic2, C6ORF15, Adgrg1, Pnck, Wnt3a, Esyt3, Slc6a11, Lgals2, B3galnt1, Ezr, Isl1, Cldnd2, Epm2aip1, Eno4, Podxl2, Gabrg1, Coq8b, Vat1, Spata9, Trim50, Cwc15, Cartpt,
Frg1, Trh, Zcchc12, C19ORF47, Pcdhb3, Aspn, Cd5, Nenf, Rps15, Mettl22, Alppl2, Kprp, Cd99l2, Lamp2, Fxyd6, Resp18, Tmem38b, Dytn, Gabrp, Opn1sw, Dpt, Zbtb5, Tmem176a, Zxdc, Cbx5,
Nucb2, Gpatch2, Rhebl1, Phospho2, Th, Prr5, Klk10, Pafah2, Cnot10, DYNLT1, Ddx39b, Mlana, Plscr1, Arl10, UGT1A4, Ocm, Tmem106c, Adcyap1, Ndn, Macrod1, Pdia2, Rps21, C6ORF211, Kmt5c, KIAA0355,
Pitx2, Galnt5, Mttp, Rbm6, Nags, Gal, Fcrl5, Arg1, Akr1b10, Gnai2, Syt6, Eps8l1, Mtif2, Nkain2, Enox2, Appbp2, Scara5, Hemgn, Peg10, Ripk3, Accs, Hdc, Esr1, Dlk1, Dcxr,
Ache, Grb10, Pnma8b, Stat5b, Tacr3, Sebox, Krt16, Emx1, Il27ra, Tmprss3, Ggt1, Eif3m, Art4, Ifrd2, Krt34, Gramd1a, Slc3a1, Nupr1, Lcn8, Tcerg1l, Tmbim6, Ufsp1, Colec11, Fabp1, Apln,
Pmch, Syt15, Ccdc7a, Tfap2e, Ngb, Cd320, Ahsg, Cog2, Hhipl1, Fbxo10, Icam4, C12ORF10, Rab27a, Tmprss11d, Csrp1, Riok2, Il9r, Plpp2, Zscan10, Slc6a3, Gtf2h2, Gpn3, Vash2, Bpifb1, Ehf,
Pcca, Mgat1, Mesd, Aqp7, Txndc5, Cdh23, Igf2bp1, Cdkn2c, KIAA1804, Oxnad1, Adra2a, Amacr, Nr5a1, Itpripl1, Hap1, Or10v1, Rgr, Wdr6, Rbbp6, Pafah1b2, Actbl2, Lrrc40, Acp2, Gpr62, Dapk2,
Fbxl4, Tlr9, Aldh1l1, Slc7a6, Tnnt1, Bhlha15, Rhbdd2, Cd200r1, Mpo, Wfdc5, Myl6b, Tent5a, Dclre1b, Eaf2, Gad2, Pax6, Smpd2, Gpr101, Ddc, Lmo1, Gnmt, Galr1, Hcrt, Shd, Ccnb1,
Or4k1, Tmem183a, Ptpn7, Mpg, Gsta3, Itih3, Oxt, Slc25a32, Hoxd10, Boll, Pcsk1, Ung, Rab27b, Isl2, Hoxb8, Slc25a24, Wee2, Rgs10, Tac2, Fgd6, Lap3, Cln3, Slc15a2, Gast, Bloc1s1,
Clca2

Down-regulated or lower (300):
C11ORF87, Larp4, Slc16a9, Ubxn11, Taf11, Ccr8, Mccc1, Fmo4, Tm2d2, Msl1, Cspp1, Rad50, Slc5a1, Bivm, Greb1l, Hipk3, Bin3, Hnrnpf, Cd72, Lemd3, Vps25, Phf7, Pkd1l2, Mitf, Ccdc66,
Eif1b, Polr1c, Wscd2, Dars1, Utp3, Nphp4, Erf, Gng10, Ing3, Septin5, Serpinb12, Ascc1, Abcg8, Vcam1, Ubtd2, Gcnt2, Zc3h12c, Apobr, CCL3L3, Fut7, Jrkl, C3ORF17, Suds3, Cstf1, Gspt1,
Farsa, Kif27, Pgbd1, Sprr1a, Crnkl1, Fbxo27, Dnase1l1, Ascc3, Atf5, Gtf2a1, Slc25a44, Hint2, Trim10, Garin5a, Wrap53, Snrnp200, Tbl1x, Gnptab, ZNF729, Tgif2lx1, C18ORF54, Crybg3, Lhx4, Acadm, Pygo2,
Cr1l, Tpcn1, Egr2, Tmem44, Exoc4, Ankrd17, Spata20, Ccdc97, Dpp8, Gabpa, Rab10, Hps4, Creb1, Nup133, Tspan31, Uggt2, Rab20, Pdap1, Yif1a, Fundc1, Zfp146, Pcdhgb4, Fpgt, Gpam, Cimap1a,
Acat2, Ptk7, Sack1h, Pcdhac2, Ppargc1b, Rnf41, Gimap4, Cibar1, Ints11, Pcgf3, Pcdhgb7, Gmppb, ZNF665, Grik4, Ncbp1, Etfb, Gml, Spsb1, Lrriq1, Smoc2, Tmem216, Ss18, Snrpd3, Plk5, P2ry13,
Mllt6, Prdm10, Lrrfip1, Rnf217, Atp13a3, Zdhhc21, KIAA0391, Fbxl17, Ift46, Pias3, Usp28, ZNF274, Col27a1, Ski, Ankrd33b, Exoc5, Szt2, Cklf, Chmp2b, Atg12, C20ORF173, Zfp652, Selenoi, Rnf20, Zc3h7b,
Bace1, Myadm, Kcnh7, Rb1cc1, Golph3, Sag, Ints5, Bmal1, Top2b, Mipol1, Cd80, Mbd2, Noct, Sh3pxd2a, Neurl1a, Dusp4, Pakap, Tarm1, Kyat3, Bud13, Glt1d1, Tomm22, Ankrd35, Nup107, Polh,
Pcdhga1, Mfsd11, Csnk1g3, Rhot1, Aass, Wdtc1, Gstm2, Sh3gl1, Ccdc80, C17ORF75, Rhobtb2, Kdm5c, Col5a3, Amigo3, Ropn1l, Pcyt1a, Mxd1, Pygm, Tubgcp4, Kpna2, Celsr1, Foxk2, Anxa11, KIAA1377, Nudt16l1,
Nfam1, Brsk2, Usp53, Pabir2, Krt35, Zfp473, Ccdc126, Slco1c1, Tapt1, Pex11a, Usp36, Rnf19b, Cfp, Pih1d1, Adgra2, Slc38a12, Map4k5, Metap1, Grb14, Fibcd1, Tulp3, Kptn, Tmem74, Zfp382, Cldn9,
Pdcd6, Acbd5, Aph1b, Kcng1, Elovl2, Mapkapk2, Prdm5, ZNF180, Sgpl1, Intu, Ahdc1, Coil, Kpna1, Dbt, Rabgap1, Lamtor3, Vax2, Rwdd1, Eif3k, Cep55, Slc12a6, Gfod1, Adam11, Snx5, Ppp1r3d,
Zfp367, Pex26, Gpcpd1, Bcl10, Cog5, Rbl2, Tcf12, Msl2, Zbtb16, Tbx10, Ncbp2, Zfp865, Rpa2, Sowahb, Padi1, Med12, Slc35a4, Rbm15, Rigi, Prkx, Fsip2, Bdkrb2, Gtf2h5, Cbx6, Rasa2,
Eloc, Trim36, Rpa1, Irx2, Chm, Apol8, Zfp2, Arap2, Drc7, Katnb1, Pacsin3, Dpep3, Rabep1, Pex11b, Tspyl5, Gfral, Hecw1, Snx17, Prdm4, Dhps, Atxn7l1, Mctp1, Tesk1, AKR1C3, Nsd3

Set: Hypothalamic lateral zone
